negative regulation of interleukin-17-mediated signaling pathway
Bos taurus, Gene Ontology annotations

Any process that stops, prevents or reduces the frequency, rate or extent of interleukin-17-mediated signaling pathway.

Identifier: GO:1903882
Synonyms: down regulation of IL-17-mediated signaling pathway; down regulation of IL-17-mediated signalling pathway; down regulation of interleukin-17-mediated signaling pathway; down regulation of interleukin-17-mediated signalling pathway; down-regulation of IL-17-mediated signaling pathway; down-regulation of IL-17-mediated signalling pathway
Parent terms: is a negative regulation of cytokine-mediated signaling pathway; is a regulation of interleukin-17-mediated signaling pathway
Regulates: negatively regulates interleukin-17-mediated signaling pathway
Aspect: biological process
Evidence codes: IEA electronic annotation

Genes annotated directly (1):
- USP25 (ubiquitin specific peptidase 25): involved in, IEA
